# severe congenital neutropenia 2

Organism: Xenopus tropicalis
Source: Alliance of Genome Resources disease annotations
Evidence codes: IEA electronic annotation

An autosomal dominant severe congenital neutropenia that has material basis in heterozygous mutation in the GFI1 gene on chromosome 1p22.1.

Associated genes (1):
- gfi1 (growth factor independent 1 transcription repressor): implicated via orthology, IEA based on GFI1 (Hsa)

Identifier: DOID:0112131
Synonyms: SCN2; severe congenital neutropenia, autosomal dominant 2
Parent terms: is a autosomal dominant severe congenital neutropenia
